Cell type: Ng2 cells, Head
Species: Mus musculus
Database: singleCellBase
Papers: Spatiotemporal single-cell analysis of gene expression in the Mouse suprachiasmatic nucleus
Tissue: Head

Markers, PMID 32066983 (1):
Pdgfra
